Non-epileptic seizure
Homo sapiens, Human Phenotype Ontology gene annotations

Psychogenic non-epileptic seizures (PNES) are not abnormal perceptions or abnormal beliefs/judgments, nor are they epileptic attacks. They are behaviors that simulate epileptic attacks, not fully consciously.

Identifier: HP:0033052
Synonyms: Functional seizure; Psychogenic non-epileptic seizure; Psychosomatic seizure
Parent terms: is a Atypical behavior

Genes with this phenotype in their diseases (1):
- SIN3A (SIN3 transcription regulator family member A): chromosome 15q24 deletion syndrome (OMIM:613406, 1/11)
